Organism: Rattus norvegicus
Source: Rat Genome Database disease ontology annotations
Evidence codes: ISO sequence orthology

Genes annotated directly (5):
- Ep300 (EP300 lysine acetyltransferase): ISO from ClinVar PMID:25741868
- Foxa2 (forkhead box A2): ISO from ClinVar
- Plxna1 (plexin A1): ISO from ClinVar
- Shh (sonic hedgehog signaling molecule): ISO from CTD; ISO from OMIM; ISO from ClinVar PMID:10556296
- Six3 (SIX homeobox 3): ISO from ClinVar PMID:18791198

Disease: solitary median maxillary central incisor
A tooth disease characterized by single deciduous and parmanent maxillary central incisor that may be isolated or occur with a range of other systemic anomalies that has material basis in heterozygous mutation in SHH on chromosome 7q36.3.
Identifier: DOID:0111380
Synonyms: fused incisors; single central maxillary incisor; single median maxillary central incisor; single upper central incisor; SMMCI; SMMCI syndrome
Parent terms: is a autosomal dominant disease; is a anodontia
